Organism: Homo sapiens
Source: Harmonizome dataset DisGeNET Gene-Disease Associations
Set type: disease
Association: gene-disease associations curated from genetic association studies
Measurement: genetic association by data aggregation from genome-wide association and other genetic association studies

Genes (47):
NDUFB11, TTC19, TFAM, VDAC1, MT-CO2, MTFMT, MSTN, AIFM1, TARS2, TMEM65, VARS2, MT-ATP6, OPA1, NDUFV2, NDUFA1, NDUFS4, MT-ND5, MTRFR, MMP1, RERE, NDUFAF4, NTF4, PRPF8, MFF, ACAD9,
GUCA1A, SCO2, FARS2, SLC25A42, TMEM70, DNM1L, SUCLG1, COQ4, SUCLA2, RARS2, FASTKD2, AARS2, RPE65, AIPL1, ABL2, MT-CYB, NDUFS2, RNASEH1, FBXL4, FOXRED1, GFER, TK2

Gene list: Mitochondrial Encephalomyopathies
Link: https://www.disgenet.org/browser/0/1/0/C0162666
